Organism: Saccharomyces cerevisiae S288C
Source: Gene Ontology annotations
Aspect: biological process
Evidence codes: IEA electronic annotation

Genes annotated directly (1):
- SEC9 (Sec9p): involved in, IEA

Further genes annotated to more specific terms (52):
- RTP1 (Rtp1p)
- SEC10 (exocyst subunit SEC10)
- SYT1 (Arf family guanine nucleotide exchange factor SYT1)
- VPS27 (ESCRT-0 subunit protein VPS27)
- SWH1 (oxysterol-binding protein related protein SWH1)
- NCE102 (Nce102p)
- MYO3 (myosin 3)
- TLG2 (t-SNARE syntaxin TLG2)
- YJL132W (uncharacterized protein)
- YPT31 (Rab family GTPase YPT31)
- GRH1 (Grh1p)
- KSH1 (Ksh1p)
- NCE101 (Nce101p)
- EXO70 (GTP-Rho binding exocyst subunit EXO70)
- SEC3 (GTP-Rho binding exocyst subunit SEC3)
- SRO7 (Rab GTPase-binding protein SRO7)
- SNC2 (SNAP receptor SNC2)
- MSB4 (Rab GTPase-activating protein MSB4)
- HES1 (oxysterol-binding protein related protein HES1)
- YGR127W (uncharacterized protein)
- SRO77 (putative Rab GTPase-binding protein SRO77)
- OSH2 (oxysterol-binding protein related protein OSH2)
- HSE1 (ESCRT-0 subunit protein HSE1)
- NYV1 (Nyv1p)
- EXO84 (exocyst subunit EXO84)
- TVP23 (Tvp23p)
- RCY1 (Rcy1p)
- OSH7 (oxysterol-binding protein related protein OSH7)
- DDI1 (Ddi1p)
- SSO2 (syntaxin)
- SPO20 (Spo20p)
- MSB3 (Rab GTPase-activating protein MSB3)
- YPT32 (Rab family GTPase YPT32)
- SEC5 (exocyst subunit SEC5)
- BOI1 (Boi1p)
- SEC15 (Rab GTPase-binding exocyst subunit SEC15)
- MYO5 (myosin 5)
- SEC6 (SNARE-binding exocyst subunit SEC6)
- OSH3 (oxysterol-binding protein related protein OSH3)
- SEC1 (Sec1p)
- ACT1 (actin)
- SSO1 (syntaxin)
- SEC2 (guanine nucleotide exchange factor SEC2)
- SCD5 (Scd5p)
- KES1 (oxysterol-binding protein KES1)
- SEC8 (exocyst subunit SEC8)
- BOI2 (Boi2p)
- SEC4 (Rab family GTPase SEC4)
- SNC1 (SNAP receptor SNC1)
- YSY6 (Ysy6p)
- BUG1 (Bug1p)
- OSH6 (oxysterol-binding protein OSH6)

GO term: secretion by cell
The controlled release of a substance by a cell.
Identifier: GO:0032940
Synonyms: cellular secretion
Parent terms: is a secretion; is a export from cell
Child terms with annotated genes: exocytosis (37); protein secretion (16)
